# somite (part 1 of 2)

Organism: Mus musculus
Source: Alliance of Genome Resources curated wild-type expression
Aspect: anatomical structure
Further genes annotated only to more specific terms: 447

Genes expressed here (796):
- 4921524J17Rik: (TS17, RNA in situ) PMID:26238476
- 5430431A17Rik: (TS20, RNA in situ) PMID:36877136; (TS17, RNA in situ) PMID:36877136; 1 more
- Ablim1: (TS15, RNA in situ) PMID:20487527
- Ackr3: (TS17, RNA in situ) PMID:21246655
- Acta1: (TS15, RNA in situ) PMID:2211821; (TS13, RNA in situ) PMID:2211821
- Acta2: (TS19, immunohistochemistry) PMID:9224674
- Actc1: (TS17, RNA in situ) PMID:2552320; (TS14, RNA in situ) PMID:2552320; 7 more
- Adam18: (TS15, RNA in situ) PMID:24038871
- Adamts5: (TS17, RNA in situ) PMID:10464288
- Adgra2: (TS17, RNA in situ) PMID:18848646
- Adgra3: (TS17, RNA in situ) PMID:18848646
- Adgrg6: (TS19, knock-in reporter) PMID:21124978; (TS19, knock-in reporter) PMID:31215653; 4 more
- Adh7: (TS13, RNA in situ) PMID:9097025
- Adm: (TS20, immunohistochemistry) PMID:9724050
- Aff3: (TS19, RNA in situ) PMID:24763282
- Ahr (aryl-hydrocarbon receptor): (TS17, immunohistochemistry) PMID:8589437
- Aldh1a1: (TS13, RNA in situ) PMID:9097025
- Aldh1a2: (TS17, RNA in situ) PMID:26238476; (TS17, RNA in situ) PMID:22387209; 9 more
- Alx3: (TS17, RNA in situ) PMID:12124942
- Alx4: (TS17, RNA in situ) PMID:12124942; (TS13, RNA in situ) PMID:16892173; 1 more
- Alyref: (TS17, RNA in situ) PMID:24146773; (TS19, RNA in situ) PMID:24146773
- Amer1: (TS15, RNA in situ) PMID:20503382
- Amer2: (TS15, RNA in situ) PMID:20503382
- Ank1: (TS19, RNA in situ) PMID:20142475
- Ankrd1 (ankyrin repeat domain 1): (TS17, RNA in situ) PMID:24146773; (TS15, RNA in situ) PMID:24146773; 1 more
- Ano5: (TS19, RNA in situ) PMID:17418107
- Ano6: (TS18, RNA in situ) PMID:33497014
- Anxa2: (TS13, RNA in situ) PMID:26182056
- Anxa5 (annexin A5): (TS21, knock-in reporter) PMID:11731255
- Aplnr: (TS13, RNA in situ) PMID:17412318
- Aprt: (TS17, RNA in situ) PMID:26238476
- Arg1: (TS13, RNA in situ) PMID:18973680
- Arhgap8: (TS17, RNA in situ) PMID:26238476
- Arhgef3: (TS17, RNA in situ) PMID:26238476
- Arhgef6: (TS15, RT-PCR) PMID:24038871
- Arid1a: (TS17, RNA in situ) PMID:21647563; (TS15, RNA in situ) PMID:21647563; 1 more
- Arid3a: (TS17, RNA in situ) PMID:24146773; (TS19, RNA in situ) PMID:24146773; 1 more
- Arl4a: (TS13, RNA in situ) PMID:22008794; (TS13, RNA in situ) PMID:10980193; 3 more
- Arl6 (ADP-ribosylation factor-like 6): (TS13, RNA in situ) PMID:16172987
- Asb2: (TS15, RNA in situ) PMID:34845242
- Ash2l: (TS15, RNA in situ) PMID:20463296
- Asxl2: (TS15, RNA in situ) PMID:24860998
- Atcayos: (TS17, RNA in situ) PMID:31784461
- Atoh1: (TS19, RNA in situ) PMID:24146773
- Atoh8: (TS17, RNA in situ) PMID:25578518; (TS20, knock-in reporter) PMID:23836893; 1 more
- Baiap2: (TS17, immunohistochemistry) PMID:28067313
- Bcat1: (TS18, RNA in situ) PMID:1340466
- Bcl11a: (TS20, knock-in reporter) PMID:27453576
- Bcl2: (TS17, immunohistochemistry) PMID:8030757
- Bin1: (TS17, RNA in situ) PMID:19633357
- Bmi1: (TS17, RNA in situ) PMID:18691704; (TS19, RNA in situ) PMID:18691704; 1 more
- Bmp1: (TS15, RNA in situ) PMID:8174772
- Bmp2: (TS14, RNA in situ) PMID:19393343; (TS13, RNA in situ) PMID:19393343; 2 more
- Bmp3: (TS13, RNA in situ) PMID:9056639
- Bmp4: (TS17, RT-PCR) PMID:22819676; (TS13, RNA in situ) PMID:19393343; 5 more
- Bmp7: (TS17, RNA in situ) PMID:19393343; (TS13, RNA in situ) PMID:19393343; 2 more
- Bmpr1a: (TS14, RNA in situ) PMID:19393343; (TS13, RNA in situ) PMID:19393343; 1 more
- Bmpr1b: (TS17, RNA in situ) PMID:26238476; (TS17, RNA in situ) PMID:19393343; 3 more
- Bmpr2: (TS14, RNA in situ) PMID:19393343; (TS13, RNA in situ) PMID:19393343; 1 more
- Boc: (TS17, RNA in situ) PMID:11891987; (TS17, RNA in situ) PMID:11782431; 2 more
- Brpf1 (bromodomain and PHD finger containing, 1): (TS15, knock-in reporter) PMID:24646517
- Btg2: (TS17, RNA in situ) PMID:24146773; (TS15, RNA in situ) PMID:24146773
- Cacna1c: (TS19, immunohistochemistry) PMID:23613729
- Cad: (TS17, RNA in situ) PMID:22692683
- Calml4 (calmodulin-like 4): (TS17, RNA in situ) PMID:26238476
- Capn2: (TS13, RNA in situ) PMID:18415939; (TS15, RNA in situ) PMID:18415939; 1 more
- Carm1: (TS14, RNA in situ) PMID:11713257; (TS19, RNA in situ) PMID:24146773; 3 more
- Casz1 (castor zinc finger 1): (TS20, knock-in reporter) PMID:25190801
- Cav3: (TS18, RNA in situ) PMID:10835421
- Ccbe1: (TS17, RNA in situ) PMID:22252499; (TS15, RNA in situ) PMID:22252499
- Ccdc134: (TS22, immunohistochemistry) PMID:29115376; (TS20, immunohistochemistry) PMID:29115376
- Ccn1: (TS17, RNA in situ) PMID:20641097; (TS19, RNA in situ) PMID:20641097
- Ccn4: (TS17, RNA in situ) PMID:19185060
- Ccnd1: (TS12, RNA in situ) PMID:9603423
- Ccnd2: (TS12, RNA in situ) PMID:9603423
- Ccnd3: (TS12, RNA in situ) PMID:9603423
- Cct2: (TS17, RNA in situ) PMID:24788519
- Cd164: (TS15, RNA in situ) PMID:18227060; (TS18, RNA in situ) PMID:18227060
- Cd36: (TS13, RNA in situ) PMID:22008794
- Cd44: (TS12, immunohistochemistry) PMID:7507029
- Cdc42: (TS17, RNA in situ) PMID:24788519
- Cdh11: (TS13, RNA in situ) PMID:7750650; (TS13, RNA in situ) PMID:7750649; 5 more
- Cdh15: (TS15, RNA in situ) PMID:8404540; (TS15, RNA in situ) PMID:23868259; 5 more
- Cdh2: (TS15, immunohistochemistry) PMID:24038871; (TS15, immunohistochemistry) PMID:9240562; 4 more
- Cdh3: (TS17, RNA in situ) PMID:15805154; (TS19, RNA in situ) PMID:15805154
- Cdh4: (TS19, immunohistochemistry) PMID:9224674
- Cdk4: (TS17, RNA in situ) PMID:24146773; (TS19, RNA in situ) PMID:24146773; 1 more
- Cdkn1a: (TS13, RNA in situ) PMID:7863329; (TS20, RNA in situ) PMID:7863329
- Cdkn1c (cyclin dependent kinase inhibitor 1C): (TS17, RNA in situ) PMID:28196404; (TS17, knock-in reporter) PMID:28196404; 3 more
- Cdon: (TS15, RNA in situ) PMID:10974670; (TS13, RNA in situ) PMID:10974670; 2 more
- Cdx1: (TS13, immunohistochemistry) PMID:7900985; (TS13, RNA in situ) PMID:7900985
- Cer1: (TS14, RNA in situ) PMID:10330372; (TS13, RNA in situ) PMID:9600941; 3 more
- Cfdp1: (TS16, immunohistochemistry) PMID:10415329
- Cfl1 (cofilin 1, non-muscle): (TS19, RNA in situ) PMID:15649475; (TS17, RNA in situ) PMID:15649475; 1 more
- Chrdl1: (TS17, RNA in situ) PMID:11401399; (TS15, RNA in situ) PMID:11401399
- Chrna1: (TS17, RNA in situ) PMID:18252226; (TS19, RNA in situ) PMID:18252226; 1 more
- Chrnb1: (TS17, RNA in situ) PMID:18252226; (TS20, RNA in situ) PMID:18252226; 1 more
- Chrnd: (TS17, RNA in situ) PMID:18252226; (TS19, RNA in situ) PMID:18252226; 1 more
- Chrng: (TS17, RNA in situ) PMID:18252226; (TS20, RNA in situ) PMID:18252226; 1 more
- Cited2: (TS15, RNA in situ) PMID:19598128; (TS15, knock-in reporter) PMID:15750185; 1 more
- Ckb: (TS13, RNA in situ) PMID:1668275
- Cldn11: (TS15, RT-PCR) PMID:24038871; (TS17, RNA in situ) PMID:26238476
- Cldn9: (TS17, RNA in situ) PMID:26238476
- Clstn2: (TS19, RNA in situ) PMID:15511637; (TS17, RNA in situ) PMID:26238476
- Clu: (TS12, RNA in situ) PMID:22008794; (TS13, RNA in situ) PMID:22008794
- Cmya5: (TS17, RNA in situ) PMID:16407236
- Cnbp (cellular nucleic acid binding protein): (TS15, RNA in situ) PMID:24146773; (TS16, RNA in situ) PMID:12706888; 5 more
- Cnot9: (TS19, RNA in situ) PMID:24146773; (TS17, RNA in situ) PMID:24146773
- Cobl: (TS19, knock-in reporter) PMID:7586755; (TS15, knock-in reporter) PMID:7586755; 1 more
- Col23a1: (TS19, RNA in situ) PMID:16728390; (TS17, RNA in situ) PMID:26238476; 1 more
- Col2a1: (TS13, RNA in situ) PMID:9119111; (TS15, RNA in situ) PMID:8405667; 8 more
- Col5a1: (TS13, RNA in situ) PMID:15383546
- Comp (cartilage oligomeric matrix protein): (TS21, immunohistochemistry) PMID:11052496
- Cops8: (TS15, immunohistochemistry) PMID:14636993
- Cpe: (TS20, RNA in situ) PMID:27709799; (TS19, RNA in situ) PMID:27709799
- Crebbp: (TS13, immunohistochemistry) PMID:10610021; (TS17, immunohistochemistry) PMID:10610021; 1 more
- Crk: (TS17, RNA in situ) PMID:32041892
- Crkl: (TS17, RNA in situ) PMID:32041892
- Cryab: (TS17, RNA in situ) PMID:8875078
- Ctcf: (TS20, RNA in situ) PMID:21288905; (TS17, RNA in situ) PMID:21288905
- Ctf1: (TS13, immunohistochemistry) PMID:8625793
- Cyp26a1: (TS16, RNA in situ) PMID:22387209
- Cyyr1: (TS17, RNA in situ) PMID:26238476
- Daam2: (TS15, RNA in situ) PMID:24038871; (TS15, RT-PCR) PMID:24038871
- Dach1: (TS19, RNA in situ) PMID:10502110; (TS15, RNA in situ) PMID:10502109
- Dach2: (TS20, RNA in situ) PMID:11287190; (TS17, RNA in situ) PMID:11287190; 2 more
- Dact1 (dishevelled-binding antagonist of beta-catenin 1): (TS13, RNA in situ) PMID:16278878
- Dag1: (TS15, immunohistochemistry) PMID:17676646
- Dcn (decorin): (TS19, immunohistochemistry) PMID:11357198
- Ddx3x (DEAD box helicase 3, X-linked): (TS19, northern) PMID:8948440
- Des: (TS19, immunohistochemistry) PMID:9224674; (TS15, immunohistochemistry) PMID:10590474; 4 more
- Dgcr2: (TS15, RNA in situ) PMID:9107688
- Dhodh: (TS17, RNA in situ) PMID:22692683
- Dhx15: (TS15, immunohistochemistry) PMID:34654883; (TS17, immunohistochemistry) PMID:34654883
- Disp1: (TS17, RNA in situ) PMID:12372258; (TS14, RNA in situ) PMID:12372258
- Dixdc1 (DIX domain containing 1): (TS13, RNA in situ) PMID:16378754
- Dkk1: (TS13, RNA in situ) PMID:9450748
- Dlg1: (TS13, knock-in reporter) PMID:11238884
- Dlk1: (TS18, RNA in situ) PMID:24860997; (TS17, RNA in situ) PMID:26238476; 1 more
- Dll1: (TS15, RT-PCR) PMID:11133162; (TS15, RNA in situ) PMID:17685488; 17 more
- Dll3: (TS15, immunohistochemistry) PMID:21147753
- Dmd: (TS17, knock-in reporter) PMID:9626497; (TS14, knock-in reporter) PMID:9626497
- Dmpk: (TS17, immunohistochemistry) PMID:18729234
- Dmrt2: (TS15, RT-PCR) PMID:24038871; (TS15, RNA in situ) PMID:24146773; 5 more
- Dmxl1: (TS17, RNA in situ) PMID:41330162
- Dnm3: (TS15, RT-PCR) PMID:24038871
- Dnm3os: (TS17, RNA in situ) PMID:18985749; (TS17, RNA in situ) PMID:12124942; 2 more
- Dock2 (dedicator of cyto-kinesis 2): (TS15, RNA in situ) PMID:24038871
- Dock6: (TS17, RNA in situ) PMID:26238476
- Dpf3: (TS15, RNA in situ) PMID:18765789; (TS14, RNA in situ) PMID:18765789; 1 more
- Dpyd: (TS13, RNA in situ) PMID:22008794; (TS12, RNA in situ) PMID:22008794
- Dstn: (TS17, RNA in situ) PMID:15649475
- Dusp6: (TS19, RNA in situ) PMID:12128234; (TS15, RNA in situ) PMID:12128234; 3 more
- Dvl2: (TS12, RNA in situ) PMID:8887313
- Dvl3: (TS13, RNA in situ) PMID:8922524; (TS17, RNA in situ) PMID:8922524
- Ebf1: (TS19, RNA in situ) PMID:24146773; (TS17, RNA in situ) PMID:24146773
- Ebf3: (TS14, knock-in reporter) PMID:24786561; (TS17, RNA in situ) PMID:26238476
- Ednrb: (TS17, RNA in situ) PMID:26238476
- Eed: (TS17, RNA in situ) PMID:18691704
- Efemp1: (TS15, RNA in situ) PMID:12915309
- Efna1: (TS17, RNA in situ) PMID:26238476
- Efna2: (TS15, RNA in situ) PMID:7522971
- Efna4: (TS15, RNA in situ) PMID:8903354
- Efna5: (TS14, RNA in situ) PMID:8903354
- Efnb1: (TS15, RNA in situ) PMID:8903354; (TS15, RNA in situ) PMID:7649373
- Efnb2: (TS17, RNA in situ) PMID:15162501; (TS15, RNA in situ) PMID:7651410; 4 more
- Eftud2: (TS17, RNA in situ) PMID:31276534; (TS15, RNA in situ) PMID:31276534; 1 more
- Egr1 (early growth response 1): (TS17, RNA in situ) PMID:24146773; (TS19, RNA in situ) PMID:24146773; 1 more
- Eif4e: (TS19, RT-PCR) PMID:26095252
- Elavl2: (TS19, RNA in situ) PMID:24146773; (TS15, RNA in situ) PMID:24146773; 1 more
- Emilin1: (TS13, RNA in situ) PMID:12475644
- Emilin2: (TS13, RNA in situ) PMID:14996434
- Emx2: (TS19, RNA in situ) PMID:24146773; (TS17, RNA in situ) PMID:24146773
- En1: (TS17, RT-PCR) PMID:22819676; (TS15, RNA in situ) PMID:24146773; 7 more
- Enah: (TS13, RNA in situ) PMID:10069337; (TS17, RNA in situ) PMID:10069337
- Enpp2: (TS13, RNA in situ) PMID:19808661
- Ep300: (TS15, immunohistochemistry) PMID:19598128; (TS13, immunohistochemistry) PMID:19598128; 3 more
- Epas1: (TS19, RNA in situ) PMID:9178256
- Epb41l3: (TS13, RNA in situ) PMID:22008794
- Epha2: (TS19, RNA in situ) PMID:7609620
- Epha3: (TS17, RNA in situ) PMID:26238476; (TS15, RNA in situ) PMID:7522971; 1 more
- Epha4 (Eph receptor A4): (TS18, RNA in situ) PMID:7522971; (TS19, RNA in situ) PMID:7609620; 6 more
- Epha5: (TS14, knock-in reporter) PMID:19326470
- Epha7: (TS15, RT-PCR) PMID:24038871; (TS13, RNA in situ) PMID:8541219; 3 more
- Ephb2: (TS17, RNA in situ) PMID:15162501
- Ephb3: (TS13, RNA in situ) PMID:7947319; (TS14, RNA in situ) PMID:7947319; 1 more
- Epo: (TS12, immunohistochemistry)
- Epor: (TS12, immunohistochemistry)
- Erbb2: (TS18, immunohistochemistry) PMID:17960183; (TS18, RNA in situ) PMID:17960183
- Erbb3: (TS19, RNA in situ) PMID:19493314; (TS19, RNA in situ) PMID:17960183; 1 more
- Erbb4: (TS17, RNA in situ) PMID:15533812; (TS18, RNA in situ) PMID:17960183; 2 more
- Ets2: (TS20, RNA in situ) PMID:12128217; (TS13, RNA in situ) PMID:12128217; 2 more
- Etv5: (TS19, RNA in situ) PMID:24146773; (TS15, RNA in situ) PMID:24146773; 1 more
- Eya1 (EYA transcriptional coactivator and phosphatase 1): (TS17, RNA in situ) PMID:9006082; (TS15, RNA in situ) PMID:9006082
- Eya2: (TS17, RNA in situ) PMID:9006082; (TS17, RNA in situ) PMID:24146773; 2 more
- Ezh2 (enhancer of zeste 2 polycomb repressive complex 2 subunit): (TS15, immunohistochemistry) PMID:21630475
- Fadd: (TS16, RNA in situ) PMID:9506948
- Fam181b: (TS17, RNA in situ) PMID:26238476
- Fap: (TS15, immunohistochemistry) PMID:24038871; (TS15, RT-PCR) PMID:24038871; 1 more
- Fbln1: (TS13, knock-in reporter) PMID:18538758; (TS15, RNA in situ) PMID:18538758; 4 more
- Fbxo41: (TS17, RNA in situ) PMID:26238476
- Fbxo8: (TS17, RNA in situ) PMID:26238476
- Fgf10: (TS16, RNA in situ) PMID:22387209
- Fgf17: (TS12, RNA in situ) PMID:9651520
- Fgf18 (fibroblast growth factor 18): (TS15, RNA in situ) PMID:31290205; (TS17, RNA in situ) PMID:9651520; 4 more
- Fgf4: (TS17, RNA in situ) PMID:14745966
- Fgf6: (TS15, RNA in situ) PMID:8344469
- Fgf7: (TS17, RNA in situ) PMID:8186145
- Fgf8: (TS16, RNA in situ) PMID:7583127; (TS17, RNA in situ) PMID:23749471; 6 more
- Fgfr1: (TS13, RNA in situ) PMID:7588063; (TS16, RNA in situ) PMID:12175489
- Fgfr4: (TS14, RNA in situ) PMID:14517998
- Fgfrl1 (fibroblast growth factor receptor-like 1): (TS17, RNA in situ) PMID:19383940
- Firre: (TS14, RNA in situ) PMID:31723143; (TS17, RNA in situ) PMID:31723143
- Fjx1: (TS19, RNA in situ) PMID:16145673
- Flcn: (TS17, RNA in situ) PMID:19850877
- Fli1: (TS17, RNA in situ) PMID:24146773; (TS19, RNA in situ) PMID:24146773; 1 more
- Flrt2: (TS14, RNA in situ) PMID:18448090; (TS13, RNA in situ) PMID:18448090; 1 more
- Flrt3: (TS17, RNA in situ) PMID:18448090; (TS15, knock-in reporter) PMID:18448090; 3 more
- Fn1: (TS13, RNA in situ) PMID:9022061; (TS17, immunohistochemistry) PMID:8937746; 2 more
- Foxb1 (forkhead box B1): (TS13, RNA in situ) PMID:8306889
- Foxc1: (TS13, RNA in situ) PMID:10474162; (TS13, RNA in situ) PMID:33667029; 6 more
- Foxc2: (TS12, RNA in situ) PMID:8674414; (TS15, RNA in situ) PMID:8325367; 6 more
- Foxd1: (TS13, RNA in situ) PMID:22008794; (TS15, RNA in situ) PMID:24146773; 2 more
- Foxd2: (TS13, RNA in situ) PMID:9510020; (TS15, RNA in situ) PMID:9510020
- Foxf1: (TS17, RNA in situ) PMID:26238476; (TS13, RNA in situ) PMID:15196959
- Foxf2: (TS17, RNA in situ) PMID:26238476
- Foxj3: (TS19, knock-in reporter) PMID:19914232
- Foxp4: (TS17, RNA in situ) PMID:24146773; (TS19, RNA in situ) PMID:24146773; 1 more
- Frmd4a: (TS15, RT-PCR) PMID:24038871
- Frs2: (TS19, RNA in situ) PMID:11335123
- Frs3: (TS19, RNA in situ) PMID:11335123
- Frzb: (TS14, RNA in situ) PMID:9671940; (TS15, RNA in situ) PMID:9178261
- Fscn1: (TS13, RNA in situ) PMID:15465486
- Fst: (TS14, RNA in situ) PMID:24514266; (TS14, RNA in situ) PMID:14651926; 3 more
- Fstl1: (TS15, RNA in situ) PMID:17129766
- Fus: (TS19, RNA in situ) PMID:24146773; (TS17, RNA in situ) PMID:24146773
- Fzd1: (TS15, RNA in situ) PMID:10559494; (TS14, RNA in situ) PMID:10559494; 2 more
- Fzd3: (TS15, RNA in situ) PMID:10559494; (TS17, RNA in situ) PMID:10559494; 2 more
- Fzd6: (TS17, RNA in situ) PMID:10559494; (TS19, RNA in situ) PMID:18364260; 1 more
- Fzd7: (TS14, RNA in situ) PMID:17576136; (TS14, RNA in situ) PMID:10559494; 4 more
- Fzd8: (TS15, RNA in situ) PMID:15261835; (TS17, RNA in situ) PMID:10559494; 2 more
- Fzd9: (TS19, RNA in situ) PMID:10198163; (TS17, RNA in situ) PMID:10198163; 1 more
- Gadd45a: (TS17, RNA in situ) PMID:21843656; (TS15, RNA in situ) PMID:21843656
- Gadd45b: (TS13, RNA in situ) PMID:21843656; (TS15, RNA in situ) PMID:21843656
- Gas1: (TS15, RNA in situ) PMID:11456441; (TS15, RNA in situ) PMID:11231094; 6 more
- Gbx1: (TS15, RNA in situ) PMID:14745958
- Gdf11: (TS22, immunohistochemistry) PMID:21480163; (TS17, knock-in reporter) PMID:31819086; 1 more
- Gja1 (gap junction protein, alpha 1): (TS13, RNA in situ) PMID:9144923; (TS15, RNA in situ) PMID:14729836; 1 more
- Glcci1: (TS19, RNA in situ) PMID:15511637; (TS15, RNA in situ) PMID:17362910
- Gli1: (TS17, RNA in situ) PMID:24146773; (TS13, RNA in situ) PMID:9152005; 5 more
- Gli2: (TS13, RNA in situ) PMID:8150204
- Gli3: (TS13, RNA in situ) PMID:8150204; (TS19, RNA in situ) PMID:22234993; 4 more
- Glis1: (TS17, RNA in situ) PMID:12042312; (TS18, RNA in situ) PMID:12385751
- Gpc1: (TS17, RNA in situ) PMID:17107664; (TS15, RNA in situ) PMID:17107664
- Gpc2: (TS17, RNA in situ) PMID:17107664; (TS15, RNA in situ) PMID:17107664
- Gpc3: (TS17, RNA in situ) PMID:17107664; (TS13, RNA in situ) PMID:17107664; 1 more
- Gpc4: (TS17, RNA in situ) PMID:17107664; (TS15, RNA in situ) PMID:22761013; 1 more
- Gpc6: (TS15, RNA in situ) PMID:17107664; (TS17, RNA in situ) PMID:17107664
- Gpx4: (TS13, RNA in situ) PMID:16458079; (TS17, RNA in situ) PMID:16458079; 1 more
- Grb10: (TS17, RNA in situ) PMID:24788519
- Grcc10: (TS17, RNA in situ) PMID:26238476
- Grem1: (TS17, RNA in situ) PMID:12435361; (TS17, RNA in situ) PMID:26238476
- Gsc: (TS17, RNA in situ) PMID:24146773
- Gtf2ird1: (TS13, immunohistochemistry) PMID:12971990; (TS13, RNA in situ) PMID:10861001; 1 more
- Hacd1: (TS17, RNA in situ) PMID:10644438; (TS13, RNA in situ) PMID:10644438
- Hbegf: (TS15, RNA in situ) PMID:15533812; (TS14, RNA in situ) PMID:15533812; 2 more
- Hdac1: (TS21, RNA in situ) PMID:20979029; (TS17, western) PMID:20129917; 2 more
- Hdac2: (TS16, RNA in situ) PMID:20979029; (TS15, western) PMID:25329411; 2 more
- Hdac3: (TS17, western) PMID:20129917
- Hes1: (TS14, RNA in situ) PMID:9152013; (TS17, RNA in situ) PMID:24146773
- Hes5: (TS13, RNA in situ) PMID:28648899; (TS18, RNA in situ) PMID:28675662; 3 more
- Hey1: (TS15, RNA in situ) PMID:11076679; (TS15, RNA in situ) PMID:10415358; 6 more
- Hey2: (TS15, RNA in situ) PMID:32035085; (TS15, RNA in situ) PMID:11076679; 3 more
- Heyl: (TS17, RNA in situ) PMID:24146773; (TS17, RNA in situ) PMID:11044625; 6 more
- Hgf (hepatocyte growth factor): (TS12, RNA in situ) PMID:8631159
- Hhip: (TS13, RNA in situ) PMID:10050855; (TS17, RNA in situ) PMID:10050855; 1 more
- Hic1 (hypermethylated in cancer 1): (TS22, knock-in reporter) PMID:21309068; (TS19, knock-in reporter) PMID:21309068; 4 more
- Hivep1: (TS13, RNA in situ) PMID:10825206; (TS15, RNA in situ) PMID:10825206
- Hltf: (TS17, knock-in reporter) PMID:22452792
- Hmga1: (TS17, RNA in situ) PMID:8957086
- Hmga2: (TS15, RNA in situ) PMID:16765103
- Hmgb1: (TS15, RNA in situ) PMID:8180479; (TS13, RNA in situ) PMID:8180479
- Hnrnpab: (TS17, RNA in situ) PMID:24146773; (TS15, RNA in situ) PMID:24146773
- Hoxa1: (TS12, RNA in situ) PMID:11511348; (TS12, RNA in situ) PMID:9053316
- Hoxa10: (TS20, RNA in situ) PMID:7862151; (TS17, RT-PCR) PMID:22819676; 4 more
- Hoxa11 (homeobox A11): (TS17, RNA in situ) PMID:22819676; (TS17, RT-PCR) PMID:22819676; 1 more
- Hoxa3: (TS15, RNA in situ) PMID:17537796; (TS15, RNA in situ) PMID:2879244; 2 more
- Hoxa4: (TS17, RNA in situ) PMID:9272954; (TS13, RNA in situ) PMID:7912569; 1 more
- Hoxa5: (TS15, RNA in situ) PMID:10030592; (TS20, RNA in situ) PMID:10030592; 1 more
- Hoxa7: (TS17, RNA in situ) PMID:26238476; (TS17, RNA in situ) PMID:24146773; 3 more
- Hoxa9: (TS19, RT-PCR) PMID:40082722; (TS19, RT-PCR) PMID:22819676; 2 more
- Hoxb1: (TS13, RNA in situ) PMID:12645927; (TS12, RNA in situ) PMID:11511348
- Hoxb4: (TS17, RNA in situ) PMID:26238476; (TS15, RNA in situ) PMID:17537796
- Hoxb5: (TS16, immunohistochemistry) PMID:1353982; (TS15, RNA in situ) PMID:21098569; 2 more
- Hoxb6: (TS20, RNA in situ) PMID:2566383; (TS17, RNA in situ) PMID:26718008; 3 more
- Hoxb8: (TS20, RNA in situ) PMID:7915631; (TS17, RNA in situ) PMID:18691704
- Hoxb9: (TS17, RNA in situ) PMID:9013929; (TS17, RNA in situ) PMID:22819676; 2 more
- Hoxc10: (TS19, RNA in situ) PMID:24146773; (TS19, RNA in situ) PMID:22819676; 7 more
- Hoxc11: (TS17, RT-PCR) PMID:22819676; (TS17, RNA in situ) PMID:22819676; 2 more
- Hoxc12: (TS19, RT-PCR) PMID:24155669
- Hoxc13: (TS19, RT-PCR) PMID:24155669
- Hoxc4: (TS17, RNA in situ) PMID:26238476; (TS19, RT-PCR) PMID:24155669
- Hoxc5: (TS15, RNA in situ) PMID:24146773; (TS19, RT-PCR) PMID:24155669; 2 more
- Hoxc6: (TS13, RNA in situ) PMID:7912569; (TS19, RT-PCR) PMID:24155669; 5 more
- Hoxc8: (TS20, RNA in situ) PMID:10588712; (TS17, RT-PCR) PMID:22819676; 7 more
- Hoxc9: (TS19, RT-PCR) PMID:24155669; (TS19, RT-PCR) PMID:22819676; 3 more
- Hoxd1: (TS15, RNA in situ) PMID:11511348; (TS14, RNA in situ) PMID:11511348; 4 more
- Hoxd10: (TS19, RNA in situ) PMID:19254709; (TS17, RNA in situ) PMID:22819676; 1 more
- Hoxd11: (TS19, RNA in situ) PMID:19254709; (TS17, RNA in situ) PMID:27453501; 1 more
- Hoxd12: (TS17, RNA in situ) PMID:22819676
- Hoxd13 (homeobox D13): (TS17, RNA in situ) PMID:22819676
- Hoxd3: (TS15, RNA in situ) PMID:17537796; (TS15, RNA in situ) PMID:7585967; 5 more
- Hoxd4: (TS13, RNA in situ) PMID:7912569; (TS13, RNA in situ) PMID:9360992; 8 more
- Hoxd9: (TS17, RNA in situ) PMID:18691704; (TS17, RNA in situ) PMID:24146773; 1 more
- Hsp90aa1: (TS19, immunohistochemistry) PMID:12136260; (TS13, immunohistochemistry) PMID:12136260; 2 more
- Hsp90ab1 (heat shock protein 90 alpha (cytosolic), class B member 1): (TS19, RNA in situ) PMID:24146773; (TS15, RNA in situ) PMID:24146773; 2 more
- Hspa5: (TS15, immunohistochemistry) PMID:10926097
- Htr2a: (TS14, immunohistochemistry) PMID:10978843; (TS16, immunohistochemistry) PMID:10978843
- Htr2b: (TS16, immunohistochemistry) PMID:10978843
- Htra1 (HtrA serine peptidase 1): (TS12, immunohistochemistry) PMID:15557215
- Id1: (TS19, RNA in situ) PMID:8922523; (TS15, RNA in situ) PMID:17362910; 1 more
- Id2: (TS15, RNA in situ) PMID:17362910; (TS19, RNA in situ) PMID:8922523; 1 more
- Id3: (TS17, RNA in situ) PMID:26238476; (TS17, RNA in situ) PMID:24146773; 4 more
- Ier2: (TS17, RNA in situ) PMID:26238476
- Ier5: (TS17, RNA in situ) PMID:26238476
- Ifitm1: (TS15, RNA in situ) PMID:40959964; (TS19, knock-in reporter) PMID:23115618; 3 more
- Ift57: (TS13, RNA in situ) PMID:17027958
- Igf1: (TS19, RNA in situ) PMID:17229811
- Igf1r: (TS17, RNA in situ) PMID:26238476
- Igf2bp1: (TS20, knock-in reporter) PMID:15121863
- Igf2r: (TS19, RNA in situ) PMID:1319896; (TS15, knock-in reporter) PMID:9076684
- Igfbp5: (TS14, RNA in situ) PMID:22008794; (TS15, RNA in situ) PMID:10926090; 2 more
- Igsf10: (TS17, RNA in situ) PMID:18848646
- Ippk: (TS14, knock-in reporter) PMID:15939868
- Irx1: (TS19, RNA in situ) PMID:24146773; (TS17, RNA in situ) PMID:24146773; 2 more
- Irx2: (TS17, RNA in situ) PMID:11520674
- Isl1: (TS17, RNA in situ) PMID:26238476; (TS17, RNA in situ) PMID:24146773; 2 more
- Islr: (TS17, RNA in situ) PMID:18848646
- Islr2: (TS17, RNA in situ) PMID:18848646
- Ism1 (isthmin 1, angiogenesis inhibitor): (TS13, RNA in situ) PMID:22008794; (TS13, RNA in situ) PMID:24675886; 1 more
- Itga4: (TS15, RNA in situ) PMID:15366018; (TS17, RNA in situ) PMID:15366018; 1 more
- Itga5: (TS15, RNA in situ) PMID:15366018; (TS15, immunohistochemistry) PMID:8930896
- Itga6: (TS13, RNA in situ) PMID:15366018; (TS14, RNA in situ) PMID:15366018; 2 more
- Itgav: (TS15, immunohistochemistry) PMID:8930896
- Itgb5: (TS15, RNA in situ) PMID:11936189; (TS17, RNA in situ) PMID:11936189; 1 more
- Itpr1: (TS15, RNA in situ) PMID:9986730
- Jade1: (TS14, knock-in reporter) PMID:14612400
- Jag1: (TS13, RNA in situ) PMID:10330372; (TS15, RNA in situ) PMID:9108364
- Jag2: (TS18, RNA in situ) PMID:9338782
- Jarid2: (TS19, RNA in situ) PMID:24146773
- Kank1: (TS17, RNA in situ) PMID:24146773
- Kat6a: (TS13, RNA in situ) PMID:25922517
- Kcne1: (TS14, knock-in reporter) PMID:12741710; (TS13, knock-in reporter) PMID:12741710
- Kctd11: (TS16, RNA in situ) PMID:12186855; (TS13, RNA in situ) PMID:12186855
- Khdrbs1: (TS17, RNA in situ) PMID:24146773; (TS15, RNA in situ) PMID:24146773; 1 more
- Kif11: (TS17, knock-in reporter) PMID:18474226; (TS19, knock-in reporter) PMID:18474226
- Kit: (TS17, RNA in situ) PMID:26238476
- Klf6: (TS17, RNA in situ) PMID:24146773; (TS15, RNA in situ) PMID:24146773; 1 more
- Klhl40: (TS19, RNA in situ) PMID:24361185
- Klhl41: (TS17, RNA in situ) PMID:22562206; (TS15, RNA in situ) PMID:22562206
- Kmt2c (lysine (K)-specific methyltransferase 2C): (TS15, RNA in situ) PMID:16459028
- Krt36: (TS15, immunohistochemistry) PMID:10571739
- Lama1: (TS15, immunohistochemistry) PMID:17676646
- Lbx1: (TS19, RNA in situ) PMID:9622616; (TS15, RNA in situ) PMID:10653966; 4 more
- Ldb1: (TS15, immunohistochemistry) PMID:31127120
- Lef1 (lymphoid enhancer binding factor 1): (TS17, immunohistochemistry) PMID:20006729; (TS15, immunohistochemistry) PMID:20006729; 4 more
- Lfng: (TS15, RNA in situ) PMID:14745966; (TS12, RNA in situ) PMID:17537796; 2 more
- Lgals1: (TS14, RNA in situ) PMID:19712265; (TS17, RNA in situ) PMID:19712265; 1 more
- Lgr5: (TS19, RNA in situ) PMID:9920770
- Lifr: (TS13, RNA in situ) PMID:8843390
- Lin7a: (TS15, RT-PCR) PMID:24038871
- Lingo1: (TS15, RNA in situ) PMID:18297755
- Lmna: (TS18, knock-in reporter) PMID:21818413
- Lmo2: (TS20, knock-in reporter) PMID:23708655
- Lmo4: (TS17, RNA in situ) PMID:24146773; (TS14, RNA in situ) PMID:9736723; 3 more
- Lmo7: (TS19, RNA in situ) PMID:19035355; (TS17, RNA in situ) PMID:19035355
- Lmod2: (TS15, knock-in reporter) PMID:26487682; (TS17, knock-in reporter) PMID:26487682
- Lmx1a: (TS19, RNA in situ) PMID:24146773
- Lmx1b: (TS17, RNA in situ) PMID:24146773; (TS19, RNA in situ) PMID:33568816; 1 more
- Lpar1: (TS20, RNA in situ) PMID:18924241; (TS17, RNA in situ) PMID:18924241; 3 more
- Lpar2: (TS19, RNA in situ) PMID:18924241
- Lpar4: (TS20, RNA in situ) PMID:18924241; (TS17, RNA in situ) PMID:18924241
- Lrba (LPS-responsive beige-like anchor): (TS19, RNA in situ) PMID:19482073
- Lrfn4: (TS17, RNA in situ) PMID:18848646
- Lrig1: (TS17, RNA in situ) PMID:18848646; (TS12, RNA in situ) PMID:22008794; 1 more
- Lrig3: (TS17, RNA in situ) PMID:18848646
- Lrrk2: (TS20, RNA in situ) PMID:20403420
- Lrrn1: (TS17, RNA in situ) PMID:18848646; (TS13, RNA in situ) PMID:22008794; 1 more
- Lrrn2: (TS17, RNA in situ) PMID:18848646
- Ltbp1: (TS17, RNA in situ) PMID:26238476; (TS13, immunohistochemistry) PMID:9931372
- Ltbp3: (TS14, RNA in situ) PMID:7730318
- Lum: (TS17, RNA in situ) PMID:26238476
- Lypd6: (TS17, RNA in situ) PMID:26238476
- M6pr: (TS21, RNA in situ) PMID:1319896
- Mab21l1: (TS19, RNA in situ) PMID:19482073
- Mab21l2: (TS19, RNA in situ) PMID:19482073
- Magel2: (TS17, RNA in situ) PMID:10915770
- Maml3 (mastermind like transcriptional coactivator 3): (TS17, RNA in situ) PMID:26238476
- Mamld1: (TS20, RNA in situ) PMID:17086185
- Mapk1 (mitogen-activated protein kinase 1): (TS17, immunohistochemistry) PMID:25790465; (TS15, immunohistochemistry) PMID:12925581
- Mapk3: (TS17, immunohistochemistry) PMID:25790465; (TS15, immunohistochemistry) PMID:12925581
- Matn4: (TS16, immunohistochemistry) PMID:11279097
- Maz: (TS17, RNA in situ) PMID:9986727
- Mb: (TS20, RNA in situ) PMID:16899760
- Mbtps1: (TS13, RNA in situ) PMID:25652402; (TS17, RNA in situ) PMID:25652402; 2 more
- Mcc: (TS17, RNA in situ) PMID:22016184; (TS13, knock-in reporter) PMID:22016184; 4 more
- Mcm3: (TS17, immunohistochemistry) PMID:31601942
- Mcm4: (TS17, immunohistochemistry) PMID:31601942
- Mdk: (TS15, RNA in situ) PMID:1689730

Identifier: EMAPA:31169
Parent terms: part of paraxial mesenchyme
Child terms with annotated genes: head somite (66); trunk somite (613); tail somite (185); dermomyotome (374); myocoele (6); sclerotome (180)
